Organism: Mus musculus
Source: miEAA, miRBase Cluster precursor

microRNAs (2):
- mmu-mir-5134
- mmu-mir-6965

microRNA set: chr17 24234527 24240947
